Organism: Homo sapiens
Source: Probes & Drugs

Targets (13):
- MAPKAPK2 (MAPK activated protein kinase 2): biochemical pActivity 5.01
- IKBKB (inhibitor of nuclear factor kappa B kinase subunit beta): biochemical pActivity 5.4
- AKT1 (AKT serine/threonine kinase 1): biochemical pActivity 5.58
- PRKAG1 (protein kinase AMP-activated non-catalytic subunit gamma 1): biochemical pActivity 5.6
- AKT2 (AKT serine/threonine kinase 2): biochemical pActivity 5.72
- RAF1 (Raf-1 proto-oncogene, serine/threonine kinase): biochemical pActivity 5.19
- MAP2K1 (mitogen-activated protein kinase kinase 1): biochemical pActivity 5.05
- RPS6KB1 (ribosomal protein S6 kinase B1): biochemical pActivity 5.22
- PRKAB1 (protein kinase AMP-activated non-catalytic subunit beta 1): biochemical pActivity 5.6
- MAPK1 (mitogen-activated protein kinase 1): biochemical pActivity 4.57
- PRKAA1 (protein kinase AMP-activated catalytic subunit alpha 1): biochemical pActivity 5.6
- KDR (kinase insert domain receptor): biochemical pActivity 5.89
- NEK1 (NIMA related kinase 1): biochemical pActivity 5.46

Compound: UBS109
